Organism: Drosophila melanogaster
Source: FlyBase gene groups

Members (4):
CG10748 CG10749 Mdh1 Mdh2

Gene group: L-malate dehydrogenases (LMDH)
Identifier: FBgg0001710
Parent terms: subgroup of Malate dehydrogenases (MDH)
